# hereditary spastic paraplegia 30B

Organism: Rattus norvegicus
Source: Alliance of Genome Resources disease annotations
Evidence codes: IEA electronic annotation

A hereditary spastic paraplegia 30 that has material basis in homozygous mutation in the KIF1A gene on chromosome 2q37.

Associated genes (1):
- Kif1a (kinesin family member 1A): implicated via orthology, IEA based on KIF1A (Hsa)

Identifier: DOID:0070646
Synonyms: autosomal recessive spastic paraplegia 30; autosomal recessive spastic paraplegia 30B; SPG30B
Parent terms: is a autosomal recessive disease; is a hereditary spastic paraplegia 30
